# Inattention

Organism: Homo sapiens
Source: Enrichr library DisGeNET
Set type: genes associated with a disease
Resource: https://www.disgenet.org

Genes (23):
- ADRA2A (adrenoceptor alpha 2A)
- CADM2 (cell adhesion molecule 2)
- CHPT1 (choline phosphotransferase 1)
- CHRNA4 (cholinergic receptor nicotinic alpha 4 subunit)
- COMT (catechol-O-methyltransferase)
- DHDDS (dehydrodolichyl diphosphate synthase subunit)
- DRD1 (dopamine receptor D1)
- DRD4 (dopamine receptor D4)
- FMR1 (fragile X messenger ribonucleoprotein 1)
- GJA1 (gap junction protein alpha 1)
- GNPDA2 (glucosamine-6-phosphate deaminase 2)
- GPRC5B (G protein-coupled receptor class C group 5 member B)
- HTR2A (5-hydroxytryptamine receptor 2A)
- INTS8 (integrator complex subunit 8)
- LMO3 (LIM domain only 3)
- MAOA (monoamine oxidase A)
- MAP2K5 (mitogen-activated protein kinase kinase 5)
- NUDT3 (nudix hydrolase 3)
- OSR1 (odd-skipped related transcription factor 1)
- PRNP (prion protein (Kanno blood group))
- SLC6A3 (solute carrier family 6 member 3)
- SNAP25 (synaptosome associated protein 25)
- TH (tyrosine hydroxylase)
